Organism: Homo sapiens
Source: Enrichr library ARCHS4 Tissues
Set type: genes most highly and specifically expressed in a cell line or tissue across uniformly processed public RNA-seq samples
Resource: http://amp.pharm.mssm.edu/archs4

Genes (2315):
A1CF, AACSP1, AADACL3, AADAT, ABCA3, ABCC6P2, ABCC8, ABCG1, ABHD15, ABLIM2, ABTB3, ACMSD, ACOT12, ACR, ACSM2A, ACSM6, ACTG1P18, ACTL6B, ACTR3BP4, ACVR1C, ADAM18, ADAM22, ADAMTS16, ADAMTS18, ADAMTS2,
ADAMTSL2, ADCY1, ADCY10, ADGB, ADGRF2P, ADGRF3, ADGRF5P1, ADGRG2, ADGRG4, ADGRG5, ADGRL1, ADGRV1, ADH6, ADM5, AFF4, AFP, AGBL4, AGFG2, AGGF1P8, AGKP1, AGT, AIG1P1, AIMP1P1, AK3P5, AKAP17BP,
AKR1B15, ALB, ALDH1A1, ALDH7A1P1, ALG3P1, ALK, ALMS1P1, ALOX12P1, ALOX12P2, ALOXE3, ALPK3, AMACR, AMBP, AMER3, AMIGO3, AMMECR1LP1, AMPH, AMYP1, AMZ1, ANGEL1, ANGPTL1, ANGPTL3, ANGPTL5, ANGPTL7, ANK2,
ANKEF1, ANKH, ANKRD18A, ANKRD20A19P, ANKRD20A4P, ANKRD34C, ANKRD61, ANKRD65, ANP32AP1, ANP32CP, AOC1, AOX1, AP1B1P1, AP1M2, AP3B2, APBB1, APLP1, APOBEC4, APOH, AQP10, AQP12A, AQP12B, AQP4, AQP8, ARC,
ARF1P2, ARFGEF3, ARG2, ARHGAP44, ARHGEF10L, ARHGEF28, ARHGEF34P, ARHGEF35, ARHGEF5, ARL5AP3, ARMC3, ARMCX4, ARSL, ART1, ARVCF, ARX, ASB14, ASB15, ASB4, ASCL3, ASIC3, ASPDH, ASPHD1, ASTN1, ASXL3,
ATF3, ATG12P2, ATP4B, ATP5F1AP10, ATP5MFP6, ATP5MKP1, ATP5PDP4, ATP6V0A1, ATP6V0E1P1, ATP6V0E1P2, ATP6V1G1P6, ATP8A2P2, ATP8B5P, ATP9A, ATRNL1, AURKAP1, AVPR1B, AXDND1, B3GALT5, B4GALNT2, B4GALNT3, B9D1, BAAT, BACE1, BAIAP2,
BAIAP2L1, BAIAP3, BAMBI, BANF1P4, BCAM, BCAR1, BCL2L10, BCL9, BEND3P1, BEND7, BEND7P1, BEST2, BEST3, BEX1, BEX2, BEX5, BICD1P1, BICDL1, BLACE, BLZF2P, BMP2KL, BMS1P10, BMS1P17, BMS1P22, BMS1P8,
BNIP3P24, BNIP3P25, BNIP3P27, BNIP3P39, BNIP3P40, BOC, BOLA3P4, BPIFB9P, BRCC3P1, BRD7P1, BRD7P4, BRS3, BRSK2, BSN, BSPRY, BTBD10P2, BTBD17, BTBD18, BTBD3, BTBD8, BTC, BTG2, C1GALT1P3, C1orf116, C1QL1,
C1QTNF3, C1QTNF3-AMACR, C1QTNF9, C2CD4A, C2CD4B, C4BPAP2, C4BPB, C8B, CA8, CAB39P1, CABP5, CACFD1, CACNA1A, CACNA1B, CACNA1C, CACNA1D, CACNA1H, CACNA2D1, CACNA2D2, CACNB2, CACNG4, CACNG5, CACYBPP1, CACYBPP3, CADPS,
CALCA, CALM2P2, CALY, CAMK2B, CAMK2N1, CAMK2N2, CAMKK1, CAMSAP3, CAND2, CAP2P1, CAPN6, CAPSL, CARMIL3, CASR, CATSPERT, CBLIF, CBX5P1, CCDC148, CCDC150P1, CCDC158, CCDC162P, CCDC17, CCDC172, CCDC178, CCDC181,
CCDC184, CCDC187, CCDC190, CCDC197, CCDC83, CCDC86, CCDC87, CCDC92B, CCKAR, CCKBR, CCNB3, CCNJP2, CCNL2P1, CCNP, CCNYL2, CCR9, CCSER1, CCT5P1, CDC42BPB, CDC42BPG, CDC42EP4, CDC50B, CDCA4P1, CDCP1, CDH1,
CDH10, CDH12, CDH12P2, CDH18, CDH22, CDHR2, CDHR3, CDHR5, CDK20, CDK5R2, CDKL2, CDKL4, CDON, CDS1, CDY4P, CEACAM16, CEACAM19, CEACAMP5, CECR7, CEL, CELA2B, CELA3A, CELA3B, CELF3, CELF4,
CELF6, CELP, CELSR2, CELSR3, CEP126, CEP295NL, CERS1, CES5AP1, CFAP100, CFAP144P1, CFAP184, CFAP206, CFAP210, CFAP43, CFAP47, CFAP53, CFAP61, CFAP65, CFAP70, CFAP91, CFC1, CFC1B, CFI, CFL1P1, CFL1P3,
CFTR, CGB2, CHD5, CHGA, CHGB, CHIAP3, CHMP1B2P, CHMP4BP1, CHPF, CHRM4, CHRNA1, CHRNA2, CHRNB2, CHST9, CIART, CIB4, CIBAR2, CIMAP1A, CIMAP1C, CIMAP3, CIR1P2, CKAP2P1, CKMT1A, CKMT1B, CLCA3P,
CLCN5, CLCNKA, CLDN3, CLDN34, CLDN4, CLDN7, CLDN9, CLEC19A, CLGN, CLIP3, CLPS, CLSTN2, CLSTN3, CLTRN, CLU, CLUHP6, CMIP, CMTM4, CMTM8, CNGA3, CNGB3, CNIH2, CNIH3, CNKSR1, CNKSR3,
CNNM1, CNTN3, CNTN4, CNTN5, CNTNAP3P1, CNTNAP3P2, CNTNAP5, COBL, COBLL1, COL10A1, COL17A1, COL20A1, COL27A1, COL6A6, COLEC11, COQ10BP2, COX5BP3, COX6B1P3, COX6CP1, COX6CP10, COX6CP13, COX6CP14, COX7CP1, CPA1, CPA2,
CPB1, CPE, CPEB3, CPEB4, CPLX1, CPLX2, CPN2, CPNE4, CRACDL, CRACR2B, CRB3, CREB3L2, CRH, CRIPTOP5, CRIPTOP6, CRMP1, CRY1, CRY2, CRYBA1, CRYBA2, CSPG4P10, CSPG4P11, CSRNP1, CSRNP3, CTAGE13P,
CTAGE4, CTF2P, CTNND2, CTRB1, CTRB2, CTRC, CTSE, CTTNBP2, CTXND1, CXXC4, CYB561, CYB5D1, CYCSP2, CYCSP23, CYCSP38, CYCSP4, CYP2C8, CYP2C9, CYP2D6, CYP2D8P, CYP2E1, CYP2T1P, CYP2T3P, CYP46A1, CYP4A11,
CYP4A22, CYP4F24P, CYP4F30P, DACH1, DACT2, DAGLA, DBIL5P, DCC, DCDC1, DCDC2, DCDC2B, DCHS2, DDC, DDR1, DDTP1, DDX18P1, DDX18P5, DDX39BP1, DDX3P1, DDX55P1, DEFB109B, DEFB122, DEUP1, DFFBP1, DHDH,
DHRS2, DIP2C, DIP2C-AS1, DIRAS3, DLG4, DLK1, DLL4, DMAC1P1, DMRTC1B, DMTN, DNAH1, DNAH10, DNAH11, DNAH12, DNAH5, DNAH6, DNAH7, DNAI1, DNAI3, DNAJA4, DNAJB8, DNAJC12, DNAJC19P5, DNAJC6, DNALI1,
DNHD1, DNM1P34, DNM1P38, DNM1P51, DOCK3, DPEP1, DPP10, DPP4, DPP6, DPPA2P4, DPPA3P1, DPPA5P4, DPRXP3, DPRXP5, DPY19L1P2, DPY19L2P1, DPY19L2P2, DPY19L2P3, DPY19L2P5, DRC1, DRC11L, DRC7, DSCAM, DSCAML1, DSP,
DTNA, DTX3, DUSP15, DUSP26, DUSP8, DUX4, DUXB, DYDC2, DYNAP, DYNC1I1, DZIP1L, EBAG9P1, EBF4, EBLN2, EDARADD, EDIL3, EDN3, EEF1A1P39, EEF1A2, EEF1B2P7, EEF1DP3, EEIG1, EFCAB6, EFCAB8, EFL1P1,
EFNB3, EGFEM1P, EGR1, EGR4, EHF, EIF2S2P5, EIF4A1P8, EIF4BP2, EIF4E2P1, EIF4E2P2, EIF5AP3, EIF5P1, ELAPOR1, ELAVL4, ELF3, ELFN2, ELL2, ELL2P1, ELOVL2, EML5, EML6, ENAM, ENO4, ENPP1, ENPP2,
ENPP5, ENPP7P10, ENPP7P12, ENPP7P14, ENPP7P4, ENPP7P8, ENTPD3, ENTREP2, EPB41L1, EPB41L4B, EPB41L5, EPCAM, EPHX2, EPHX3, EPOR, EPPIN, EPS15P1, ERC2, ERICH3, ERICH6, ERLN, ERO1B, ERP27, ERRFI1, ERVFRD-1,
ERVW-1, ESRP1, ESRRG, ETF1P2, ETNK2, ETV1, EYS, F10, F11, F2, F7, FA2H, FAAH2, FABP12, FABP5P5, FAM131C, FAM135B, FAM13C, FAM163A, FAM167A, FAM169A, FAM171A2, FAM174B, FAM180B, FAM184A,
FAM20A, FAM222A, FAM229A, FAM231D, FAM27B, FAM27D1, FAM27E3, FAM3B, FAM47C, FAM47E, FAM81B, FAM90A2P, FAM9A, FAP, FAR2P1, FAR2P2, FAR2P3, FAXC, FBLL1, FBLN7, FBXL16, FBXO10, FBXO15, FBXO16, FBXO17,
FBXO2, FBXO41, FBXW4P1, FCF1P5, FCF1P7, FDPSP3, FEN1P1, FEV, FFAR1, FFAR3, FGA, FGB, FGF14, FGF17, FGF18, FGF9, FGFR4, FIGN, FKBP1AP2, FKBP6, FLG, FLRT1, FLRT3, FMN2, FNDC3CP,
FNDC7, FNDC9, FOSB, FOXA2, FOXA3, FOXH1, FOXJ1, FOXO1, FOXP4, FRG1KP, FRMPD3, FRMPD4, FSCN3, FSIP2, FSTL4, FSTL5, FTCD, FTH1P24, FTH1P4, FTLP14, FXYD2, FXYD3, FXYD6, FXYD6-FXYD2, FYTTD1P1,
G6PC2, GABRB2, GABRB3, GABRP, GABRR1, GAD2, GADD45G, GADL1, GAGE1, GAGE10, GAL3ST1, GALNT13, GALNT14, GALNT8, GALNTL6, GAPDHP33, GAPDHP39, GAPDHP42, GAPDHP45, GAPDHP49, GAPDHP51, GAREM1, GARIN1A, GARIN1B, GARIN4,
GAS2, GAST, GATA6, GBX1, GC, GCG, GCH1, GCK, GCNT7, GDA, GDAP1, GDAP1L1, GEM, GFRA3, GFY, GGNBP1, GHRL, GHSR, GIPR, GJA1P1, GJA6P, GJA9, GJB7, GJC3, GJD2,
GLI3, GLIS2, GLIS3, GLRA3, GMNC, GNAI1, GNAO1, GNAS, GNAZ, GNB3, GNG4, GNRHR2, GOLGA2P4, GOLGA2P7, GOLGA2P8, GOLGA2P9, GOLGA6L10, GOLGA6L3P, GOLGA6L4, GOLGA6L5P, GOLGA6L9, GOLGA7B, GOLT1A, GP2, GPC6,
GPD1, GPHA2, GPR119, GPR135, GPR142, GPR143, GPR148, GPR151, GPR179, GPR3, GPR32, GPR42, GPR52, GPR75, GPRASP1, GPRASP2, GPRC5C, GPRIN3, GPX3, GPX6, GRB14, GRB7, GRHL1, GRHL2, GRHL3,
GRIA2, GRIA3, GRIA4, GRIK2, GRIK5, GRIN3A, GRM1, GRM4, GRM8, GSG1L, GSTA1, GSTM2, GSTM3P1, GSTT2B, GTF3AP2, GUCA2A, GULOP, GUSBP9, GYPA, H1-4, H2AC20, H2AZP4, H2BC21, H2BC4, H2BW2,
H4C5, HABP2, HADHAP1, HBG1, HBG2, HCN3, HCN4, HDAC1P2, HDX, HECTD2, HECTD4, HECW2, HEPACAM2, HEPHL1, HGD, HIC2, HID1, HIGD1AP17, HINT1P2, HIPK2, HIPK4, HLF, HMGA1P2, HMGB1P14, HMGB1P17,
HMGB1P23, HMGB1P7, HMGB3P14, HMGB3P32, HMGB3P7, HMGB3P9, HMGCLL1, HMGCS2, HMGN1P12, HMGN1P2, HMGN1P36, HMGN1P7, HMGN1P8, HMGN2P35, HNF1A, HNF1B, HNF4A, HNRNPA1P14, HNRNPA1P29, HNRNPA1P42, HNRNPA1P68, HNRNPA3P13, HNRNPDLP4, HNRNPMP1, HNRNPRP1,
HOMER1, HOOK1, HOXB13, HPN, HPX, HRNR, HS6ST2, HS6ST3, HSD11B2, HSD17B14, HSFY3P, HSPA8P15, HSPA8P19, HSPD1P10, HSPD1P11, HSPE1P13, HSPE1P27, HSPE1P28, HTR1DP1, HTR1F, HTR2B, HTR5BP, HYDIN, HYDIN2, IAPP,
ID4, IDI2, IDS, IER3, IFIT6P, IFNW1, IGBP1P4, IGF2, IGFBPL1, IGFL1P1, IGFL3, IGFL4, IGHEP2, IGKV1OR1-1, IGLL3P, IGLV1-50, IGLVIVOR22-2, IGSF1, IGSF21, IGSF22, IGSF5, IGSF9, IL13, IL17A, IL17RB,
IL31, IL5RA, ILF2P1, IMMTP1, IMP3P2, IMPA1P1, INA, INHBA, INPP1, INPP5J, INS, INSL4, INSM1, INSM2, IPO7P2, IQCF1, IQCH, IQCN, IQSEC3, IRF5P1, IRF6, IRX1, IRX2, ISL1, ITGB1P1,
ITM2BP1, JUN, JUNB, KAAG1, KARS1P2, KASH5, KCNA5, KCNA6, KCNAB1, KCNB2, KCNC1, KCNC2, KCNC3, KCNC4, KCND1, KCND3, KCNG3, KCNH2, KCNH6, KCNH7, KCNIP1, KCNJ11, KCNJ13, KCNJ6, KCNJ8,
KCNJ9, KCNK1, KCNK10, KCNK16, KCNK17, KCNK3, KCNMA1, KCNMB2, KCNN3, KCNT2, KCTD12, KCTD16, KCTD9P4, KCTD9P5, KDF1, KIAA0319, KIAA1217, KIAA1328, KIAA1549, KIAA1549L, KIF12, KIF16B, KIF19, KIF1A, KIF5C,
KIRREL2, KL, KLF11, KLF3P1, KLHDC9, KLHL10, KLHL11, KLHL15, KLHL29, KLHL32, KLHL41, KLKB1, KNDC1, KNOP1P2, KRR1P1, KRT18P13, KRT18P15, KRT18P24, KRT18P26, KRT18P63, KRT223P, KRT24, KRT25, KRT27, KRT39,
KRT40, KRT80, KRT8P15, KRT8P29, KRT8P30, KRT8P43, KRT8P44, KRT8P48, KRT9, KSR2, LAMA5, LARGE2, LARP1P1, LCA5L, LCN12, LDHAL6FP, LDOC1, LEAP2, LECT2, LEKR1, LETM1P2, LETM2, LGI3, LHFPL3, LHFPL5,
LHFPL7, LHX3, LHX4, LINC00328-2P, LINC00431, LINGO2, LINGO4, LLGL2, LMCD1, LMO1, LMOD2, LMTK2, LONRF2, LOXL4, LPA, LPAL2, LRATD1, LRCH2, LRIG3, LRP11, LRP2BP, LRP5L, LRRC10B, LRRC23, LRRC37A3,
LRRC4, LRRC43, LRRC9, LRRFIP1P1, LRRTM2, LSAMP, LTO1P1, LTV1P1, LURAP1L, LY6G6C, LY6G6D, LY6H, LYPD3, MAB21L2, MAB21L3, MAB21L4, MACROH2A2, MAFB, MAGED4B, MAGEL2, MAGI2, MAJIN, MAL2, MAML3, MAMLD1,
MAN1A1, MAN1A2P1, MANEAL, MAOA, MAOB, MAP2, MAP2K1P1, MAP3K15, MAP3K9, MAP6, MAP7, MAP7D2, MAP9, MAPK10, MAPK4, MAPK8IP1, MAPK8IP2, MAPRE3, MARCHF10, MARCHF4, MARK1, MARK2P17, MARK2P4, MARK2P6, MARK2P8,
MARK3P3, MASP2, MATCAP1, MATCAP2, MBOAT4, MC1R, MC2R, MC5R, MCCD1P1, MCF2L, MCHR1, MCOLN3, MDH1B, MEGF11, MEI4, MEIS2, MEIS3, MEMO1P1, METTL15P1, METTL21AP1, METTL21C, METTL24, MFSD1P1, MGAM2, MGAT4D,
MGAT4EP, MID2, MISP, MIX23P3, MKRN5P, MLIP, MLXIPL, MLYCD, MMP15, MMP16, MMP24, MMRN1, MNX1, MOB1B, MORF4L1P1, MORF4L1P4, MPP2, MRAP2, MROH7, MRPL35P2, MRPL53P1, MRPL57P3, MRPS36P4, MS4A8, MSANTD1,
MSH5-SAPCD1, MSI1, MST1L, MT1G, MT1XP1, MTAPP1, MTATP6P11, MTATP6P15, MTATP6P17, MTATP6P19, MTCO1P1, MTCO1P11, MTCO1P17, MTCO1P19, MTCO1P4, MTCO1P42, MTCO1P54, MTCO2P11, MTCO2P19, MTCO3P11, MTCO3P17, MTCO3P19, MTCO3P29, MTCO3P39, MTCO3P9,
MTCYBP14, MTCYBP3, MTCYBP32, MTFR2, MTHFD1P1, MTMR7, MTND1P11, MTND1P32, MTND1P36, MTND2P2, MTND2P26, MTND2P40, MTND3P22, MTND4P10, MTND4P14, MTND4P32, MTND4P34, MTND5P14, MTND5P15, MTND5P16, MTND5P19, MTND5P2, MTND5P26, MTND5P30, MTND5P35,
MTND5P9, MTND6P18, MTND6P32, MTND6P5, MTNR1B, MTRNR2L10, MTRNR2L11, MTRNR2L13, MTRNR2L2, MTRNR2L5, MTRNR2L6, MTRNR2L7, MTRNR2L8, MTSS2, MTUS2, MUC13, MUC17, MUC20P1, MUC5AC, MUC5B, MUC6, MUSK, MYBPHL, MYH14, MYL7,
MYO16, MYO1D, MYO3A, MYO5B, MYO5C, MYO7A, MYOM3, MYRF, MYT1, MYT1L, MZT1P1, NACAD, NALCN, NALF2, NANOGP2, NANOGP5, NAP1L2, NAP1L5, NAT14, NAT16, NAV1, NAV2, NBEA, NCAPD2P1, NDRG4,
NDUFA3P2, NDUFA5P2, NDUFA8P1, NDUFA9P1, NDUFAF4P1, NDUFAF4P4, NDUFB10P2, NDUFB4P10, NDUFB4P2, NDUFB5P2, NDUFS5P1, NEBL, NECAB2, NECAP1P2, NECTIN1, NEK10, NEK11, NEO1, NEURL1, NEURL3, NEUROD1, NEUROG3, NF1P8, NFASC, NHERF4,
NIFKP8, NIM1K, NINL, NIP7P3, NIPA2P4, NKPD1, NKX2-2, NKX6-1, NLRP9, NME5, NME9, NMNAT2, NMNAT3, NOL4, NOL8P1, NOVA2, NPAP1, NPAS2, NPAS3, NPAS4, NPB, NPC1L1, NPDC1, NPHP4, NPHS1,
NPIPB15, NPIPB9, NPM1P26, NPM1P30, NPM1P37, NPM1P43, NPM1P49, NPM2, NPNT, NPPA, NPSR1, NPTXR, NPY, NR0B1, NR0B2, NR1D1, NR2E3, NR3C2, NR4A1, NR4A2, NR4A3, NRCAM, NRSN1, NRSN2, NRXN1,
NSG2, NSUN7, NUCLEOLINP1, NUDT13, NUDT16L2P, NUP210L, NUPR2, NUTM2E, NUTM2G, NUTM2HP, NXF2, NXF2B, NXF4, NYAP2, OCLM, OCRL, ODAD4, OFD1P17, OGDHL, OGFOD1P1, OLA1P1, OLFM2, OMG, ONECUT1, ONECUT2,
OPCML, OR10AD1, OR10D1P, OR11A1, OR13D1, OR1F12P, OR1K1, OR2A13P, OR2A3P, OR2A7, OR2AE1, OR2AO1P, OR2H2, OR2H5P, OR4F3, OR52T1P, OR55B1P, OR5AH1P, OR5BK1P, OR7A5, OR7E117P, OR7E41P, OR7E47P, OR7E7P, OR9A3P,
OR9N1P, OR9Q1, OSCP1, OSTCP8, OTOGL, OTOP3, OTUB2, OTUD7A, OVGP1, OVOL3, OXCT2, P4HA2, P4HTM, PABPC1P11, PABPC1P7, PACRG, PAH, PAICSP1, PAK3, PAK6, PALM2AKAP2, PAPPA2, PAPSS2, PARD3B, PARM1,
PATE1, PATE2, PATE4, PAX4, PAX6, PBOV1, PCDH1, PCDH17, PCDH20, PCDHA1, PCDHA2, PCDHA3, PCDHA5, PCDHA6, PCDHA7, PCDHA8, PCDHAC1, PCDHAC2, PCDHB10, PCDHB12, PCDHB13, PCDHB14, PCDHB15, PCDHB16, PCDHB17P,
PCDHB18P, PCDHB3, PCDHB4, PCDHB5, PCDHB6, PCDHB7, PCDHB8, PCDHGA2, PCDHGA3, PCDHGA4, PCDHGA5, PCDHGA7, PCDHGA9, PCDHGB1, PCDHGB2, PCDHGB3, PCDHGB5, PCDHGB7, PCDHGB9P, PCDHGC4, PCDHGC5, PCGF2, PCLO, PCNPP5, PCP4,
PCSK1, PCSK1N, PCSK2, PDE3B, PDE8B, PDE9A, PDHA1P1, PDK3, PDK4, PDLIM4, PDX1, PDZD2, PDZD9, PDZK1, PDZK1P1, PDZRN3, PEG10, PEG3, PELI3, PER1, PER2, PER3, PERP, PFN1P2, PGAM1P3,
PGBD5, PGPEP1L, PGR, PHACTR2P1, PHB1P12, PHB1P13, PHB1P2, PHB1P4, PHB1P5, PHB1P6, PHC1P1, PHF21B, PHKA1, PHKA1P1, PHLDB2, PHYHIPL, PIANP, PIK3C2G, PKD1L3, PKHD1, PKP3, PLA2G1B, PLAGL1, PLCB4, PLCH1,
PLCXD2, PLCXD3, PLEKHA6, PLEKHB1, PLEKHG6, PLEKHH1, PLET1, PLGLB1, PLK2, PLN, PLPPR1, PLPPR2, PLPPR4, PLPPR5, PLS1, PLSCR2, PLXNA2, PLXNB1, PM20D1, PMCHL2, PNLIP, PNLIPRP2, PNMA2, PNPLA5, PNPLA7,
PODXL2, POF1B, POLHP1, POLR3DP1, POM121, POMGNT2, PON1, POPDC3, POTEC, POTEI, POTEJ, POU1F1, POU2AF3, POU5F1P4, POU5F1P5, POU6F2, PP2D1, PPARGC1A, PPFIA3, PPIHP1, PPL, PPM1AP1, PPM1L, PPP1R11P2, PPP1R13B,
PPP1R14C, PPP1R1A, PPP1R26, PPP1R26P1, PPP1R3E, PPP1R8P1, PPP1R9A, PPP2R2B, PPP3R2, PPP4R4, PPY, PRADC1P1, PRDM11, PRDM4, PRDM7, PRDX2P3, PRDX3P1, PRDX3P4, PRELID1P3, PRH2, PRICKLE2, PRKAA2, PRKCE, PRKCG, PRKD1,
PRLHR, PRLR, PRMT1P1, PROCA1, PRODH2, PROP1, PROX1, PROX2, PRPH2, PRPS1P2, PRR15L, PRR36, PRRG2, PRSS1, PRSS2, PRSS22, PRSS3, PRSS3P2, PRSS45P, PRSS46P, PRSS48, PRSS50, PRUNE2, PSD, PSG2,
PSMA2P1, PSMA2P2, PSMD10P1, PSMD8P1, PTCHD3P3, PTGER3, PTMAP1, PTP4A2P2, PTPN20, PTPN21, PTPN2P1, PTPN2P2, PTPRD, PTPRH, PTPRN, PTPRN2, PTPRT, PVR, PYROXD2, PYY, QPCT, QRSL1P3, RAB11FIP1P1, RAB17, RAB25,
RAB26, RAB39A, RAB39B, RAB3A, RAB3B, RAB3C, RAB5CP1, RAB5CP2, RAD17P2, RAD51AP1P1, RAI2, RALGAPA1P1, RALGPS1, RALYL, RAMP2, RAP1GAP, RAP1GAP2, RAPGEF4, RASD1, RASGRF1, RAVER2, RBM11, RBM17P1, RBM17P2, RBM17P3,
RBM17P4, RBM22P4, RBM43P1, RBMS2P1, RBP2, RBPJL, RCAN2, RCAN3, RCC2P4, RDH12, REC114, REEP1, REG1A, REG1B, REG3G, REM2, RFPL3, RFPL3S, RFX2, RFX6, RGL3, RGN, RGPD2, RGPD6, RGPD8,
RGR, RGS11, RGS17, RGS17P1, RGS22, RGS4, RGS7, RGS9, RGSL1, RHBDD2, RIBC1, RIIAD1, RIMBP2, RIMBP3C, RIMKLBP1, RIMS2, RIPK4, RIPPLY2, RLBP1, RLIMP1, RMDN2, RNASE13, RNASE8, RNF128, RNF150,
RNF180, RNF212B, RNF224, RNF32, ROBO2, ROR1, RORC, RP1L1, RPEP3, RPH3AL, RPL12P11, RPL12P20, RPL12P9, RPL13AP17, RPL13P6, RPL17P17, RPL18AP2, RPL21P32, RPL21P43, RPL21P54, RPL23AP30, RPL23AP34, RPL23AP40, RPL23AP92, RPL29P14,
RPL30P13, RPL31P20, RPL34P21, RPL35AP31, RPL35P6, RPL36AP33, RPL36AP48, RPL3L, RPL5P14, RPL5P20, RPL6P12, RPL6P7, RPL7AP60, RPL7L1P10, RPL7L1P2, RPL7L1P3, RPL7P14, RPL7P25, RPL7P32, RPL7P39, RPL7P49, RPL7P57, RPL9P30, RPS16P5, RPS20P15,
RPS20P22, RPS20P32, RPS20P4, RPS23P6, RPS27P16, RPS29P22, RPS2P1, RPS2P41, RPS2P44, RPS3P2, RPS4XP5, RPSAP72, RSL24D1P6, RSPH1, RSPH4A, RSPH6A, RTKN, RTL1, RTL5, RTN1, RTN4RL1, RUNDC3A, RUNX1T1, RXFP3, SACK1B,
SACK1C, SACK1F, SAMD11P1, SAMD3, SAMD5, SAP18P3, SAXO2, SBF1P1, SCAF4, SCAMP5, SCAND3P1, SCG2, SCG3, SCG5, SCGB2A1, SCGB2B2, SCGB3A2, SCGN, SCMH1, SCN2A, SCN3A, SCN3B, SCN8A, SCNN1G, SCTR,
SDC2, SDHCP2, SDHCP3, SDHCP4, SDHDP2, SDK1, SEBOX, SEC24D, SEMA3E, SEMA6D, SEPTIN14P19, SEPTIN14P4, SEPTIN14P8, SEPTIN3, SEPTIN7P1, SEPTIN7P6, SERP2, SERPINA1, SERPINA10, SERPINA4, SERPINA6, SERPIND1, SERPINE3, SERPINI1, SERPINI2,
SERTAD4BP, SERTM1, SETBP1, SETP10, SETP5, SEZ6L, SEZ6L2, SF3A3P1, SGCE, SGK2, SGMS2, SGPP2, SGSM1, SH3GL2, SH3PXD2A, SH3RF1, SH3TC1, SHB, SHC2, SHC4, SHISA7, SHISAL2B, SHROOM2, SIM1, SIPA1L3,
SKINT1L, SLC10A1, SLC10A5, SLC10A5P1, SLC12A5, SLC16A12, SLC16A9, SLC18A2, SLC22A13, SLC22A17, SLC22A24, SLC22A5, SLC22A8, SLC24A1, SLC24A5, SLC25A22, SLC25A25, SLC25A27, SLC25A39P1, SLC25A53, SLC28A1, SLC29A1, SLC29A4, SLC30A8, SLC35F3,
SLC35F4, SLC37A4, SLC38A4, SLC38A8, SLC44A3, SLC44A4, SLC45A2, SLC47A1P1, SLC4A10, SLC4A9, SLC5A1, SLC6A17, SLC6A4, SLC7A14, SLC7A2, SLC7A4, SLC7A8, SLC8A2, SLC8A3, SLC9C1, SLCO1B7, SLCO6A1, SLITRK1, SMARCA1, SMC1B,
SMCO3, SMIM22, SMIM24, SMIM5, SMOC1, SMPD1, SNAI1P1, SNAP25, SNAP91, SNED1, SNPH, SNRPCP4, SNRPEP9, SNRPGP4, SNTG1, SNTG2, SNTN, SNX18P3, SNX18P4, SNX18P8, SNX18P9, SNX25, SOBP, SOCS5P2, SORBS2,
SOWAHA, SOX5, SOX6, SPACA5, SPAG1, SPANXN1, SPATA2, SPATA3, SPATA6L, SPATA7, SPCS2P3, SPDYE19P, SPDYE2, SPDYE5, SPDYE6, SPIN2A, SPINK1, SPINK4, SPINT1, SPINT2, SPMAP2, SPMIP6, SPOCK3, SPRED2, SPRED3,
SPTB, SPTBN4, SPTSSB, SRCIN1, SRMP2, SRP72P2, SRRM3, SRSF12, SRY, SSPOP, SST, SSTR1, SSTR2, SSTR3, SSX2IP, SSX7, SSXP10, ST13P10, ST18, ST6GALNAC4P1, ST6GALNAC5, ST8SIA3, STAB2, STAG3, STARD13,
STC2, STK32A, STK32B, STMN2, STRCP1, STX1A, STXBP1, STXBP5L, STXBP6, SUCLA2P3, SUCLG2P4, SULT1C5P, SULT4A1, SUMO1P4, SUMO2P14, SUMO2P15, SUMO2P8, SUSD4, SV2A, SVOP, SYDE2, SYF2P2, SYN1, SYNDIG1, SYNDIG1L,
SYNGR4, SYNPO, SYP, SYT13, SYT16, SYT17, SYT2, SYT4, SYT5, SYT7, TAC4, TACR2, TACSTD2, TAF13P2, TAF9BP1, TAGLN3, TANC2, TAS2R15P, TAS2R19, TAS2R3, TAS2R30, TAS2R43, TAS2R46, TAS2R50, TAS2R62P,
TAS2R63P, TAS2R64P, TAS2R8, TAS2R9, TATDN1P1, TBC1D22B, TBC1D30, TBC1D9, TBL1Y, TCEA1P3, TCEAL2, TCEAL5, TCEAL6, TCF24, TCP11X1, TCP11X2, TDRD5, TDRP, TEAD1, TENM1, TENM2, TENM3, TENM4, TENT5A, TENT5C,
TESK1, TEX101, TEX35, TEX38, TFF3, TGIF1P1, TGM4, THAP12P7, THAP12P8, THRB, TICAM1, TIGD1, TIMM8AP1, TIMM9P1, TIPARP, TJP1, TLCD3A, TLE2, TLE6, TM4SF4, TMC4, TMCC3, TMCO5B, TMED11P, TMED6,
TMEM125, TMEM132B, TMEM132D, TMEM151A, TMEM163, TMEM176A, TMEM176B, TMEM178B, TMEM179, TMEM190, TMEM196, TMEM198, TMEM200A, TMEM236, TMEM247, TMEM51, TMEM54, TMEM59L, TMEM61, TMEM63C, TMEM72, TMEM74B, TMEM86B, TMEM88, TMEM97P1,
TMOD1, TMPOP1, TMPPE, TMPRSS11D, TMPRSS12, TMPRSS6, TMPRSS9, TNFRSF13C, TNFRSF19, TNFRSF21, TNPO1P1, TNR, TNRC18P1, TOM1L1, TOPORSLP, TOX, TOX3, TP53I13, TP53INP2, TPD52, TPM3P1, TPM3P7, TPMTP2, TPPP3, TPRXL,
TPST1, TRAPPC9, TRBV26, TRBV26OR9-2, TRBV29OR9-2, TRIB1, TRIM26BP, TRIM67, TRIM9, TRL-AAG2-3, TRO, TRPC1, TRPC5, TRPC7, TRPM5, TSEN15P2, TSHB, TSHZ1, TSPAN1, TSPAN12, TSPAN2, TSPAN33, TSPAN7, TSPEAR, TSPYL2,
TSPYL6, TSSK3, TTBK1, TTC21A, TTC23L, TTC34, TTC36, TTC39A, TTC8, TTLL6, TTR, TUBA4A, TUBB1, TULP2, TUNAR, TUSC3, UBE2Q2P16, UBE2Q2P6, UBE2QL1, UBE2V1P1, UBE2V2P4, UBE3AP2, UBXN10, UCN3, UGT1A7,
UGT2A3, UGT8, UHRF2P1, ULK4, UNC13A, UNC5CL, UNC79, UNC80, UOX, UPF3AP3, UPP2, UQCRBP3, USH1C, USH1G, USH2A, USP17L11, USP17L2, USP17L7, USP2, USP27X, USP30, USP41P, USP51, USP9YP21, UTS2B,
VDAC1P13, VDAC2P4, VEGFC, VGF, VIL1, VN1R2, VN1R80P, VN2R10P, VN2R19P, VPS26BP1, VPS37D, VSTM2A, VSTM2L, VSTM5, VWA1, VWA5A, VWA5B2, VWA7, VWC2L, VWDE, WASF5P, WDFY3, WDR87, WFDC11, WFDC12,
WFDC2, WFIKKN1, WFS1, WHRN, WNK2, WNK3, WNT4, WWC1, XKR7, YAP1P1, YBX1P3, YBX1P4, YBX1P8, YES1P1, YJEFN3, YRDCP1, ZBED3, ZBED6, ZBTB21, ZBTB8OSP1, ZC3H11D, ZC3H12C, ZCCHC14, ZCCHC18, ZDBF2,
ZDHHC11B, ZDHHC14, ZFHX2, ZFR2, ZFYVE9, ZIM2, ZKSCAN2, ZNF10, ZNF165, ZNF204P, ZNF209P, ZNF275, ZNF331, ZNF365, ZNF441, ZNF460, ZNF473, ZNF483, ZNF571, ZNF608, ZNF618, ZNF652P1, ZNF663P, ZNF670-ZNF695, ZNF703,
ZNF709, ZNF75BP, ZNF782, ZNF839P1, ZNRF2P2, ZP1, ZPBP, ZPLD1, ZRSR2P1, ZSCAN1, ZSCAN12P1, ZSWIM5, ZXDA, ZXDB, ZXDC

Set: ALPHA CELL
